PBMC-L1-dendritic Cell
Homo sapiens, Enrichr library Azimuth 2023

Set type: marker genes of a cell type
Resource: https://azimuth.hubmapconsortium.org/

Genes (9):
- CCDC88A (coiled-coil and HOOK domain protein 88A)
- CST3 (cystatin C)
- HLA-DMA (major histocompatibility complex, class II, DM alpha)
- HLA-DPA1 (major histocompatibility complex, class II, DP alpha 1)
- HLA-DPB1 (major histocompatibility complex, class II, DP beta 1)
- HLA-DQA1 (major histocompatibility complex, class II, DQ alpha 1)
- HLA-DQB1 (major histocompatibility complex, class II, DQ beta 1)
- HLA-DRA (major histocompatibility complex, class II, DR alpha)
- HLA-DRB1 (major histocompatibility complex, class II, DR beta 1)
